Organism: Rattus norvegicus
Source: Alliance of Genome Resources disease annotations
Evidence codes: IEA electronic annotation

Associated genes (1):
- Dnmt3b (DNA methyltransferase 3 beta): implicated via orthology, IEA based on DNMT3B (Hsa)

Disease: facioscapulohumeral muscular dystrophy 4
A facioscapulohumeral muscular dystrophy characterized by adult onset of progressive muscle weakness of the face and upper extremity muscles with disease progression that has material basis in the combination of a heterozygous mutation in the DNMT3B gene on chromosome 20q11 and presence of a haplotype on chromosome 4 that is permissive for DUX4 expression.
Identifier: DOID:0060918
Synonyms: facioscapulohumeral muscular dystrophy 4, digenic; facioscapulohumeral muscular dystrophy type 4; FSHD4
Parent terms: is a digenic disease; is a facioscapulohumeral muscular dystrophy
